# N-ACETYLGLUCOSAMINE THIAZOLINE

Organism: Homo sapiens
Source: DGIdb

Targets (4):
- AKT1 (AKT serine/threonine kinase 1): DTC
- HEXA (hexosaminidase subunit alpha): DTC
- HEXB (hexosaminidase subunit beta): DTC
- PDK1 (pyruvate dehydrogenase kinase 1): DTC
